Set: PWWP
Organism: Homo sapiens
Source: Enrichr library Pfam InterPro Domains
Set type: genes whose proteins contain a domain or belong to a family
Resource: ftp://ftp.ebi.ac.uk/pub/databases/interpro/

Genes (22):
- NSD3 (nuclear receptor binding SET domain protein 3)
- NSD2 (nuclear receptor binding SET domain protein 2)
- HDGF (heparin binding growth factor)
- HDGF2
- DNMT3A (DNA methyltransferase 3 alpha)
- MSH6 (mutS homolog 6)
- ZCWPW1 (zinc finger CW-type and PWWP domain containing 1)
- ZMYND8 (zinc finger MYND-type containing 8)
- PWWP2A (PWWP domain containing 2A)
- DNMT3B (DNA methyltransferase 3 beta)
- HDGFL3 (HDGF like 3)
- HDGFL1 (HDGF like 1)
- NSD1 (nuclear receptor binding SET domain protein 1)
- PWWP2B (PWWP domain containing 2B)
- PSIP1 (PC4 and SRSF1 interacting protein 1)
- ZMYND11 (zinc finger MYND-type containing 11)
- BRPF1 (bromodomain and PHD finger containing 1)
- IPR000313
- BRPF3 (bromodomain and PHD finger containing 3)
- ZCWPW2 (zinc finger CW-type and PWWP domain containing 2)
- MBD5 (methyl-CpG binding domain protein 5)
- GLYR1 (glyoxylate reductase 1 homolog)
